Organism: Homo sapiens
Source: Harmonizome
Statements describing functions of genes distilled from biomedical publications

STAT3, TP53 (garcinol; A monoterpenoid that has formula C38H50O6. (Chemical Entities of Biological Interest Ontology, CHEBI_5276))
CCL20, IL1B, IL6, UCP2 (genipin; An iridoid monoterpenoid that has formula C11H14O5. (Chemical Entities of Biological Interest Ontology, CHEBI_5298))
TLR1, TLR2 (planu)
ADIPOR1, ALB (soil)
ATXN2, GSPT1, HBS1L, PABPC1, TNRC6A (mlle)
H3-4, RUVBL1, RUVBL2 (pontin)
COMT, CXCL8, SIGLEC6 (tempo; An aminoxyl that has formula C9H18NO. (Chemical Entities of Biological Interest Ontology, CHEBI_32849))
IREB2, RBCK1, SOCS6 (hoil1)
HLA-A, HLA-B (hlaa03)
SLCO1B1, SLCO1B3 (nodularin; An ether that has formula C41H60N8O10. (Chemical Entities of Biological Interest Ontology, CHEBI_80043))
RNF19A, SNCAIP, SOD1, VCP (dorfin)
MMP2, MMP9 (icaritin)
CAMP, MTOR (heal)
AKT1, CYP4F2, GSTP1, PHLPP1 (tocopherols)
ALB, UNG (mol1)
CYP1A1, CYP1B1, ESR1, ESR2, PTGES, TNF (carnosol; A diterpenoid that has formula C20H26O4. (Chemical Entities of Biological Interest Ontology, CHEBI_3429))
HLA-A, HLA-B, TNF (hlaa33)
CRP, NOTCH3, PTGS2 (stand)
HLA-E, HLA-G (hlae0103)
STAT1, STAT3 (tempol)
NFE2L2, SLC22A7 (trigonelline)
APP, HSPB1, IAPP (thioflavin)
ALOX5, TP53 (benzidine; A biphenyl that has formula C12H12N2. (Chemical Entities of Biological Interest Ontology, CHEBI_80495))
BIRC5, HLA-A, PTGS2 (hlaa3)
ANXA5, HBA1, HBB, HBZ, TK1, TLR3 (hill)
CEACAM5, EPS8, ERBB2, HLA-A (hlaa21)
CHEK2, TP53 (coralyne)
CELSR1, SCRIB (craniorachischisis; Craniorachischisis is the most severe form of neural tube defect in which both the brain and spinal cord remain open to varying degrees. It is a very rare congenital malformation of the central nervous system. (Orphanet Rare Disease Ontology, Orphanet_63260))
CD44, OTP, RET (otp)
HCP5, HLA-A, HLA-B, HLA-C, HLA-J, POLR1H (hlaa10)

Collection: GeneRIF Biological Term Annotations
